low-density lipoprotein particle receptor activity
Canis lupus familiaris, Gene Ontology annotations

Combining with a low-density lipoprotein particle and delivering the low-density lipoprotein particle into the cell via endocytosis.

Identifier: GO:0005041
Synonyms: LDL receptor; LDLR activity
Parent terms: is a lipoprotein particle receptor activity
Aspect: molecular function
Evidence codes: IBA biological aspect of ancestor; IEA electronic annotation

Genes annotated directly (1):
- CXCL16 (C-X-C motif chemokine ligand 16): enables, IEA; IBA

Genes annotated directly: enables, IBA; IEA (5):
OLR1, LRP10, CD36, LRP1B, STAB2

Genes annotated directly: enables, IEA (4):
- LRP1 (LDL receptor related protein 1)
- LRP6 (LDL receptor related protein 6)
- LRP8 (LDL receptor related protein 8)
- STAB1 (stabilin 1)
